GO Biological Process Annotations 2015
Organism: Homo sapiens
Source: Harmonizome

negative regulation of deoxyribonuclease activity: GZMA
  Any process that stops or reduces the rate of deoxyribonuclease activity, the hydrolysis of ester linkages within deoxyribonucleic acid. (Gene Ontology, GO_0032076)
nicotinamide riboside metabolic process: MTAP, PNP
  The chemical reactions and pathways involving nicotinamide riboside, the product of the formation of a glycosidic bond between ribose and nicotinamide. (Gene Ontology, GO_0046495)
maintenance of mitochondrion location: ALB, ATP2A1
  Any process in which a mitochondrion is maintained in a specific location within a cell and prevented from moving elsewhere. (Gene Ontology, GO_0051659)
histone h4-r3 methylation: COPRS, PRMT1, PRMT5, PRMT6, PRMT7, PRMT8
  The modification of histone H4 by addition of a methyl group to arginine at position 3 of the histone. (Gene Ontology, GO_0043985)
box h/aca snorna 3'-end processing: DKC1
  Any process involved in forming the mature 3' end of a box H/ACA snoRNA molecule. (Gene Ontology, GO_0000495)
intercellular bridge organization: TEX14
  A process that is carried out at the cellular level which results in the assembly, arrangement of constituent parts, or disassembly of the intracellular bridge. An intracellular bridge is a direct link between the cytoplasms of sister cells that allows cells to communicate with one another. (Gene Ontology, GO_0043063)
protein localization to nucleolus: RAN
  A process in which a protein is transported to, or maintained in, a location within a nucleolus. (Gene Ontology, GO_1902570)
tnfsf11-mediated signaling pathway: TNFRSF11A, TNFSF11
  A series of molecular signals initiated by the binding of tumor necrosis factor ligand superfamily member 11 (TNFSF11) to a receptor on the surface of a cell, and ending with regulation of a downstream cellular process, e.g. transcription. (Gene Ontology, GO_0071847)
negative regulation of aldosterone biosynthetic process: BMP2, BMP5, DKK3, REST
  Any process that stops, prevents, or reduces the frequency, rate or extent of the chemical reactions and pathways resulting in the formation of aldosterone. (Gene Ontology, GO_0032348)
intrahepatic bile duct development: GAK, SOX9
  The progression of the intrahepatic bile ducts over time, from their formation to the mature structure. Intrahepatic bile ducts (bile ducts within the liver) collect bile from bile canaliculi in the liver, and connect to the extrahepatic bile ducts (bile ducts outside the liver). (Gene Ontology, GO_0035622)
high-density lipoprotein particle clearance: APOA1, APOA2, APOC2, APOE, APOM, SCARB1
  The process in which a high-density lipoprotein particle is removed from the blood via receptor-mediated endocytosis and its constituent parts degraded. (Gene Ontology, GO_0034384)
progesterone receptor signaling pathway: KLF9, NEDD4, PGR, PHB1, SRC, UBR5
  Any series of molecular signals generated as a consequence of a progesterone binding to its receptor. (Gene Ontology, GO_0050847)
barbed-end actin filament uncapping: CARMIL1
  The removal of capping protein from the barbed (or plus) end of actin filaments to free the ends for addition, exchange or removal of further actin subunits. (Gene Ontology, GO_0051638)
mitochondrial pyruvate transport: MPC1, MPC1L, MPC2
  The directed movement of pyruvate, 2-oxopropanoate, into, out of or within a mitochondrion. (Gene Ontology, GO_0006850)
t-helper 17 cell chemotaxis: CCR2
  The directed movement of a T-helper 17 cell in response to an external stimulus. (Gene Ontology, GO_0035705)
negative regulation of mitotic recombination: BLM, MLH1
  Any process that inhibits or decreases the rate of DNA recombination during mitosis. (Gene Ontology, GO_0045950)
immune response to tumor cell: MICA, PRF1
  An immune system process that functions in the response of an organism to a tumor cell. (Gene Ontology, GO_0002418)
histone h3-k27 demethylation: KDM6A, KDM6B, KDM7A, PHF8, UTY
  The modification of histone H3 by the removal of a methyl group from lysine at position 27 of the histone. (Gene Ontology, GO_0071557)
cellular response to iron ion: CCNB1, SLC11A2, TFAP2A
  Any process that results in a change in state or activity of a cell (in terms of movement, secretion, enzyme production, gene expression, etc.) as a result of an iron ion stimulus. (Gene Ontology, GO_0071281)
regulation of t cell anergy: CBLB, CD3E, CD86, CLC, FOXP3, ITCH
  Any process that modulates the frequency, rate, or extent of T cell anergy. (Gene Ontology, GO_0002667)
positive regulation of cap-dependent translational initiation: NCK1
  Any process that activates or increases the frequency, rate or extent of cap-dependent translational initiation. (Gene Ontology, GO_1903676)
negative regulation of mrna catabolic process: DHX34, NBAS, PABPC1, SECISBP2, TOB1
  Any process that stops, prevents or reduces the frequency, rate or extent of mRNA catabolic process. (Gene Ontology, GO_1902373)
negative regulation of arachidonic acid secretion: PLA2R1
  Any process that stops, prevents or reduces the frequency, rate or extent of arachidonic acid secretion. (Gene Ontology, GO_1900139)
regulation of isoprenoid metabolic process: AKR1C3, ISX, NPC2
  Any process that modulates the frequency, rate or extent of the chemical reactions and pathways involving isoprenoids. (Gene Ontology, GO_0019747)
pseudopodium organization: RAB25, SRGAP2, SRGAP2C
  A process that is carried out at the cellular level which results in the assembly, arrangement of constituent parts, or disassembly of a pseudopodium, a temporary protrusion or retractile process of a cell, associated with cellular movement. (Gene Ontology, GO_0031268)
facioacoustic ganglion development: NRP1, SEMA3A
  The process whose specific outcome is the progression of an acoustico-facial VII-VIII ganglion complex over time, from its formation to the mature structure. (Gene Ontology, GO_1903375)
medium-chain fatty acid transport: SLC27A1, SLC27A4
  The directed movement of medium-chain fatty acids into, out of or within a cell, or between cells, by means of some agent such as a transporter or pore. A medium-chain fatty acid is a fatty acid with a chain length of between C6 and C12. (Gene Ontology, GO_0001579)
posterior mesonephric tubule development: OSR1, WT1
  The progression of the posterior mesonephric tubule over time, from its initial formation to the mature structure. The posterior mesonephric tubule is an epithelial tube that is part of the mesonephros. (Gene Ontology, GO_0072166)
cellular response to aluminum ion: BECN1
  Any process that results in a change in state or activity of a cell (in terms of movement, secretion, enzyme production, gene expression, etc.) as a result of an aluminum ion stimulus. (Gene Ontology, GO_0071275)
response to vitamin b3: CCL2
  Any process that results in a change in state or activity of a cell or an organism (in terms of movement, secretion, enzyme production, gene expression, etc.) as a result of a vitamin B3 stimulus. (Gene Ontology, GO_0033552)
